Set: KU812
Species: Homo sapiens
Database: Harmonizome dataset COSMIC Cell Line Gene CNV Profiles
Description: A immortal human blood cell line cell that has the characteristics: Chronic myelogeneous leukemia, Ph1 chromosome (+),basophi-like cells. (Cell Line Ontology, CLO_0050989)
Set type: cell line
Association: gene-cell line associations by copy number variation of gene across cell lines
Measurement: copy number variation by microarray

High copy number (6):
ATP8A1, GRXCR1, KCTD8, GUF1, GNPDA2, YIPF7

Low copy number (2):
CES1P1, BTNL3
